Organism: Homo sapiens
Source: Human Phenotype Ontology gene annotations

Genes with this phenotype in their diseases (2):
- PRNP (prion protein (Kanno blood group)): Familial Alzheimer-like prion disease (ORPHA:280397, very frequent)
- SCN9A (sodium voltage-gated channel alpha subunit 9): primary erythermalgia (OMIM:133020)

Phenotype: Jaw pain
An unpleasant sensation characterized by physical discomfort (such as pricking, throbbing, or aching) localized to the jaw.
Identifier: HP:0040264
Parent terms: is a Pain
